Organism: Mus musculus
Source: miEAA, miRWalk GO mature

microRNAs (43):
mmu-let-7b-5p mmu-miR-106b-5p mmu-miR-122-5p mmu-miR-124-3p mmu-mir-132 mmu-miR-132-3p mmu-miR-136-5p mmu-miR-138-5p mmu-miR-140-5p mmu-miR-143-3p mmu-miR-149-5p mmu-miR-15a-5p mmu-miR-16-5p mmu-miR-17-5p mmu-miR-181a-5p mmu-miR-181b-5p mmu-miR-19b-3p mmu-miR-1a-3p mmu-miR-204-5p mmu-miR-206-3p mmu-miR-20a-5p mmu-miR-212-3p mmu-miR-21a-5p mmu-miR-22-3p mmu-miR-24-3p
mmu-miR-26a-5p mmu-miR-297a-5p mmu-miR-29a-3p mmu-miR-29b-3p mmu-miR-29c-3p mmu-miR-301b-3p mmu-miR-30e-5p mmu-miR-320-3p mmu-miR-324-3p mmu-miR-340-5p mmu-miR-34b-5p mmu-miR-362-5p mmu-miR-425-5p mmu-miR-497a-5p mmu-miR-541-5p mmu-miR-758-3p mmu-miR-7b-5p mmu-miR-9-5p

microRNA set: GO0005578 proteinaceous extracellular matrix
